Gene list: PMC6949064-aging-11-102579-s008..xlsx-Regulon-MR NR3C2
Species: Homo sapiens
Database: Enrichr library Rummagene transcription factors
Study: PMC6949064
Set type: gene sets mined from supplementary tables of open-access papers
Resource: https://rummagene.com/

Genes (129):
- ANKS1A (ankyrin repeat and sterile alpha motif domain containing 1A)
- AR (androgen receptor)
- ARID3A (AT-rich interaction domain 3A)
- ARNT2 (aryl hydrocarbon receptor nuclear translocator 2)
- ASCL1 (achaete-scute family bHLH transcription factor 1)
- BARD1 (BRCA1 associated RING domain 1)
- BCL11A (BCL11 transcription factor A)
- CBX6 (chromobox 6)
- CEBPD (CCAAT enhancer binding protein delta)
- CHD7 (chromodomain helicase DNA binding protein 7)
- DACH1 (dachshund family transcription factor 1)
- DDIT3 (DNA damage inducible transcript 3)
- DIP2C (DIP2 acetate--CoA ligase C (putative))
- E2F3 (E2F transcription factor 3)
- E2F8 (E2F transcription factor 8)
- EGR1 (early growth response 1)
- EHMT2 (euchromatic histone lysine methyltransferase 2)
- ELF4 (E74 like ETS transcription factor 4)
- ENO1 (enolase 1)
- ERCC8 (ERCC excision repair 8, CSA ubiquitin ligase complex subunit)
- ESR1 (estrogen receptor 1)
- ETS2 (ETS proto-oncogene 2, transcription factor)
- ETV4 (ETS variant transcription factor 4)
- EZH2 (enhancer of zeste 2 polycomb repressive complex 2 subunit)
- FOS (Fos proto-oncogene, AP-1 transcription factor subunit)
- FOSB (FosB proto-oncogene, AP-1 transcription factor subunit)
- FOXM1 (forkhead box M1)
- GTF2E1 (general transcription factor IIE subunit 1)
- GTF2IRD1 (GTF2I repeat domain containing 1)
- GTF3C2 (general transcription factor IIIC subunit 2)
- HDAC1 (histone deacetylase 1)
- HDAC11 (histone deacetylase 11)
- HDAC2 (histone deacetylase 2)
- HDGF (heparin binding growth factor)
- HEXIM1 (HEXIM P-TEFb complex subunit 1)
- HEY1 (hes related family bHLH transcription factor with YRPW motif 1)
- HLF (HLF transcription factor, PAR bZIP family member)
- HMGA1 (high mobility group AT-hook 1)
- HMGB2 (high mobility group box 2)
- HOXA5 (homeobox A5)
- HOXB7 (homeobox B7)
- HSF2 (heat shock transcription factor 2)
- ID1 (inhibitor of DNA binding 1)
- ILF2 (interleukin enhancer binding factor 2)
- IRF8 (interferon regulatory factor 8)
- KLF11 (KLF transcription factor 11)
- KLF9 (KLF transcription factor 9)
- LDB2 (LIM domain binding 2)
- LEF1 (lymphoid enhancer binding factor 1)
- LHX2 (LIM homeobox 2)
- MAF (MAF bZIP transcription factor)
- MAFG (MAF bZIP transcription factor G)
- MCM2 (minichromosome maintenance complex component 2)
- MCM3 (minichromosome maintenance complex component 3)
- MCM6 (minichromosome maintenance complex component 6)
- MSC (musculin)
- MYB (MYB proto-oncogene, transcription factor)
- NCOR1 (nuclear receptor corepressor 1)
- NFE2L3 (NFE2 like bZIP transcription factor 3)
- NOTCH3 (notch receptor 3)
- NR0B2 (nuclear receptor subfamily 0 group B member 2)
- NR1H4 (nuclear receptor subfamily 1 group H member 4)
- NR1I2 (nuclear receptor subfamily 1 group I member 2)
- NR1I3 (nuclear receptor subfamily 1 group I member 3)
- NR3C2 (nuclear receptor subfamily 3 group C member 2)
- PARP1 (poly(ADP-ribose) polymerase 1)
- PAX6 (paired box 6)
- PCGF2 (polycomb group ring finger 2)
- PER2 (period circadian regulator 2)
- PER3 (period circadian regulator 3)
- PHF21A (PHD finger protein 21A)
- PITX1 (paired like homeodomain 1)
- POGK (pogo transposable element derived with KRAB domain)
- POLR3C (RNA polymerase III subunit C)
- PPARGC1A (PPARG coactivator 1 alpha)
- PRDM4 (PR/SET domain 4)
- PTTG1 (PTTG1 regulator of sister chromatid separation, securin)
- PTTG2 (pituitary tumor-transforming 2)
- PTTG3P (pituitary tumor-transforming 3, pseudogene)
- RBBP7 (RB binding protein 7, chromatin remodeling factor)
- RFX5 (regulatory factor X5)
- RORA (RAR related orphan receptor A)
- SATB2 (SATB homeobox 2)
- SEC14L2 (SEC14 like lipid binding 2)
- SIX1 (SIX homeobox 1)
- SMAD3 (SMAD family member 3)
- SMAD6 (SMAD family member 6)
- SMAD7 (SMAD family member 7)
- SMARCA2 (SWI/SNF related BAF chromatin remodeling complex subunit ATPase 2)
- SMARCA4 (SWI/SNF related BAF chromatin remodeling complex subunit ATPase 4)
- SMARCC1 (SWI/SNF related BAF chromatin remodeling complex subunit C1)
- SMARCD1 (SWI/SNF related BAF chromatin remodeling complex subunit D1)
- SOX4 (SRY-box transcription factor 4)
- SSX1 (SSX family member 1)
- SSX2 (SSX family member 2)
- SSX2B (SSX family member 2B)
- SSX3 (SSX family member 3)
- SSX4 (SSX family member 4)
- SSX4B (SSX family member 4B)
- SSX5 (SSX family member 5)
- SSX6P (SSX family member 6, pseudogene)
- SSX7 (SSX family member 7)
- SSX8P (SSX family member 8, pseudogene)
- SSX9P (SSX family member 9, pseudogene)
- TAF1B (TATA-box binding protein associated factor, RNA polymerase I subunit B)
- TARBP1 (tRNA guanosine 2 -O-methyltransferase TARBP1)
- TBC1D2B (TBC1 domain family member 2B)
- TCEA2 (transcription elongation factor A2)
- TCF21 (transcription factor 21)
- TEAD4 (TEA domain transcription factor 4)
- TFAP2A (transcription factor AP-2 alpha)
- TOB1 (transducer of ERBB2, 1)
- TRIB3 (tribbles pseudokinase 3)
- TRIM31 (tripartite motif containing 31)
- TRIM32 (tripartite motif containing 32)
- TRIP13 (thyroid hormone receptor interactor 13)
- TTF2 (transcription termination factor 2)
- TULP3 (TUB like protein 3)
- YEATS2 (YEATS domain containing 2)
- ZBTB20 (zinc finger and BTB domain containing 20)
- ZFP36 (ZFP36 zinc finger CCCH-type)
- ZNF189 (zinc finger protein 189)
- ZNF267 (zinc finger protein 267)
- ZNF292 (zinc finger protein 292)
- ZNF623 (zinc finger protein 623)
- ZNF670 (zinc finger protein 670)
- ZNF836 (zinc finger protein 836)
- ZNF841 (zinc finger protein 841)
- ZSCAN2 (zinc finger and SCAN domain containing 2)
